Organism: Rattus norvegicus
Source: PathWhiz, Enrichment Map gene sets
Note: members projected from human orthologs

Genes (7):
Gnaq, Gnb1, Hrh1, Itpr1, Nfkb1, Plcb1, Prkcb

Pathway: Oxomemazine H1-Antihistamine Action
Identifier: PW060682
